Relations of Homo sapiens PAFAH1B1 in curated interaction databases, through Pathway Commons

PAFAH1B1 interacts with AATK (IntAct/BioGRID) [PMID 35384245]; ABCC10 (BioGRID) [PMID 37689310]; ACAA2 (BioGRID) [PMID 24981860, 37689310]; ACACB (BioGRID) [PMID 37689310]; ACAT1 (BioGRID) [PMID 37689310]; ACTB (BioGRID) [PMID 35271311]; ACTG1 (BioGRID) [PMID 35271311]; AHI1 (IntAct/BioGRID) [PMID 27173435]; ALDH18A1 (BioGRID) [PMID 37689310]; ALDH1B1 (BioGRID) [PMID 37689310]; ANK2 (IntAct) [PMID 19927128, 26496610]; ANKRD28 (BioGRID) [PMID 34079125]; AP1G1 (BioGRID) [PMID 26344197]; AP4E1 (BioGRID) [PMID 34079125]; ARHGDIA (BioGRID) [PMID 36192543]; ARMC8 (BioGRID) [PMID 29911972]; ASNS (BioGRID) [PMID 22863883, 26344197]; ATIC (BioGRID) [PMID 22863883]; ATP5F1A (BioGRID) [PMID 37689310]; ATP5F1C (BioGRID) [PMID 37689310]; AXL (IntAct/BioGRID) [PMID 35384245]; BAP1 (BioGRID) [PMID 35446349]; BET1 (IntAct/BioGRID) [PMID 29568061]; BICD2 (BioGRID) [PMID 22956769]; CAPN2 (BioGRID) [PMID 22863883].
PAFAH1B1 interacts with CAPNS1 (BioGRID) [PMID 22863883]; CAPZB (BioGRID) [PMID 35271311]; CAVIN1 (BioGRID) [PMID 37689310]; CCND1 (BioGRID) [PMID 33854235]; CCNT1 (BioGRID) [PMID 35831314]; CCSER2 (BioGRID) [PMID 34079125, 37689310]; CCT3 (BioGRID) [PMID 37689310]; CDK1 (BioGRID) [PMID 24981860]; CDK2 (BioGRID) [PMID 21319273]; CENPE (BioGRID) [PMID 34079125]; CENPF (IntAct) [PMID 17600710]; CEP128 (IntAct/BioGRID) [PMID 26638075]; CEP135 (IntAct/BioGRID) [PMID 26638075]; CHID1 (BioGRID) [PMID 26344197]; CHMP2B (BioGRID) [PMID 26344197]; CIAO1 (IntAct/BioGRID) [PMID 24981860]; CIAO2A (BioGRID) [PMID 24981860]; CIAO2B (BioGRID) [PMID 24981860]; CLASP1 (BioGRID) [PMID 35271311]; CLASP2 (BioGRID) [PMID 35271311]; CLIP1 (BioGRID/HPRD) [PMID 11940666, 12885786, 34079125, 35271311]; CPSF3 (BioGRID) [PMID 34079125]; CRYAA (BioGRID) [PMID 24453475]; CSNK2A1 (BioGRID/HPRD) [PMID 10491172]; CSTF1 (BioGRID) [PMID 26344197].
PAFAH1B1 interacts with CUL4A (BioGRID) [PMID 32235678]; DAB1 (BioGRID/HPRD) [PMID 14578885]; DCTN1 (IntAct/BioGRID/HPRD) [PMID 11056532, 11889140, 14584027, 26638075, 27173435]; DCTN2 (BioGRID) [PMID 11889140]; DCTN4 (BioGRID) [PMID 34079125]; DCX (BioGRID/HPRD) [PMID 11001923, 12885786]; DISC1 (IntAct/BioGRID) [PMID 17043677, 29961565, 31413325]; DLG5 (BioGRID) [PMID 34079125]; DNAI1 (HPRD) [PMID 11889140]; DSP (BioGRID) [PMID 37689310]; DYNC1H1 (IntAct/BioGRID) [PMID 11889140, 12885786, 18784752, 19622634, 26344197, 26496610 and 7 more]; DYNC1I1 (BioGRID) [PMID 18784752, 19622634, 21652625]; DYNC1I2 (IntAct/BioGRID) [PMID 27173435, 34079125, 35271311]; DYNC1LI1 (IntAct/BioGRID) [PMID 27173435, 34079125, 35271311]; DYNC1LI2 (BioGRID) [PMID 35271311]; DYNLL1 (BioGRID) [PMID 11056532, 35271311]; DYNLL2 (BioGRID) [PMID 35271311]; DYNLRB2 (IntAct/BioGRID) [PMID 27173435]; DYNLT1 (IntAct/BioGRID) [PMID 27173435]; DYNLT2B (IntAct/BioGRID) [PMID 27173435]; DYNLT3 (IntAct/BioGRID) [PMID 27173435]; EIF5 (BioGRID) [PMID 22863883]; ENG (IntAct/BioGRID) [PMID 31540324]; ENTR1 (BioGRID) [PMID 34079125]; ERBB2 (IntAct/BioGRID) [PMID 35384245].
PAFAH1B1 interacts with ETFA (BioGRID) [PMID 37689310]; FAU (BioGRID) [PMID 37689310]; FBL (BioGRID) [PMID 37689310]; FBXO7 (BioGRID) [PMID 27503909]; FGFR3 (IntAct/BioGRID) [PMID 35384245]; FH (BioGRID) [PMID 22863883]; FLNA (BioGRID) [PMID 37689310]; FLT1 (IntAct/BioGRID) [PMID 35384245]; FLT3 (IntAct/BioGRID) [PMID 35384245]; FN1 (BioGRID) [PMID 37689310]; FNTA (BioGRID) [PMID 35831314]; FNTB (BioGRID) [PMID 35831314]; FURIN (BioGRID) [PMID 34709727]; GANAB (BioGRID) [PMID 37689310]; GID8 (IntAct/BioGRID) [PMID 27173435]; GOT2 (BioGRID) [PMID 37689310]; GRPEL2 (BioGRID) [PMID 35831314]; H1-10 (BioGRID) [PMID 37689310]; H1-2 (BioGRID) [PMID 37689310]; H2AC18 (BioGRID) [PMID 37689310]; H2AC19 (BioGRID) [PMID 37689310]; H3-4 (BioGRID) [PMID 37689310]; HADHA (BioGRID) [PMID 37689310]; HDAC6 (BioGRID) [PMID 35831314]; HMGB3 (BioGRID) [PMID 22863883].
PAFAH1B1 interacts with HSP90AA1 (IntAct/DIP/BioGRID) [PMID 20133715, 20675372]; HSP90AB1 (IntAct) [PMID 25910212]; HSP90B1 (BioGRID) [PMID 37689310]; HSPA1A (BioGRID) [PMID 32687490]; HSPA1B (BioGRID) [PMID 32687490]; HSPA7 (BioGRID) [PMID 32687490]; HSPA8 (IntAct) [PMID 25910212]; HSPD1 (BioGRID) [PMID 37689310]; HSPH1 (HPRD) [PMID 14733918]; IARS1 (BioGRID) [PMID 37689310]; IQCB1 (IntAct/BioGRID) [PMID 21565611]; ISG15 (BioGRID) [PMID 16009940]; ISOC1 (BioGRID) [PMID 22863883]; KARS1 (IntAct/BioGRID/HPRD) [PMID 16169070]; KATNA1 (BioGRID) [PMID 16203747]; KATNB1 (BioGRID) [PMID 16203747]; KIF1B (BioGRID) [PMID 34079125]; LGALS1 (BioGRID) [PMID 37689310]; LNX1 (BioGRID) [PMID 36192543]; LRRK2 (IntAct) [PMID 31046837]; MAP1B (HPRD) [PMID 15762842]; MAP2 (HPRD) [PMID 9384577]; MAPRE1 (IntAct/BioGRID) [PMID 22863883, 27173435, 35271311]; MAPRE2 (IntAct/BioGRID) [PMID 27173435]; MAPT (IntAct) [PMID 35063084].
PAFAH1B1 interacts with MCCC2 (BioGRID) [PMID 37689310]; MCM7 (BioGRID) [PMID 37689310]; MSN (BioGRID) [PMID 22863883]; MTHFD1L (BioGRID) [PMID 37689310]; MYC (BioGRID) [PMID 29467282]; MYO1E (BioGRID) [PMID 22863883]; NDE1 (IntAct/BioGRID/HPRD) [PMID 10931877, 11163258, 12885786, 27173435, 34079125, 37689310]; NDEL1 (IntAct/BioGRID/HPRD) [PMID 10931877, 11163260, 12796778, 12885786, 14970193, 19622634 and 5 more]; NHLRC2 (BioGRID) [PMID 30397336]; NINL (BioGRID) [PMID 26485645]; NTRK1 (BioGRID) [PMID 25921289]; NUDC (BioGRID/HPRD) [PMID 9601647, 12885786, 20675372, 33374456, 34079125]; NUDCD2 (IntAct/DIP/BioGRID) [PMID 20133715]; NUDCD3 (IntAct/DIP/BioGRID) [PMID 16754861]; PAFAH1B2 (BIND/IntAct/BioGRID/HPRD) [PMID 10727864, 12885786, 15572112, 19622634, 20360068, 27173435 and 2 more]; PAFAH1B3 (IntAct/BioGRID/HPRD) [PMID 10727864, 19622634, 26186194, 28514442, 33961781]; PAK2 (BioGRID) [PMID 22863883]; PAPSS1 (BioGRID) [PMID 22863883]; PCCB (BioGRID) [PMID 37689310]; PCK2 (BioGRID) [PMID 37689310]; PCNT (BioGRID) [PMID 34079125]; PDE4B (BioGRID) [PMID 21652625]; PDE4D (BioGRID) [PMID 21652625]; PDIA3 (BioGRID) [PMID 37689310]; PDIA4 (BioGRID) [PMID 22863883].
PAFAH1B1 interacts with PDIA6 (BioGRID) [PMID 37689310]; PHKA1 (BioGRID) [PMID 22863883]; PLEKHA4 (BioGRID) [PMID 31091453]; PRKN (BioGRID) [PMID 35256949, 35509820, 35987950]; PSMC4 (BioGRID) [PMID 34079125]; PSMC5 (BioGRID) [PMID 34079125]; PYCR1 (BioGRID) [PMID 37689310]; RACK1 (BioGRID) [PMID 37689310]; RHOC (BioGRID) [PMID 36192543]; RNF4 (BioGRID) [PMID 29180619]; RPL11 (BioGRID) [PMID 37689310]; RPL12 (BioGRID) [PMID 37689310]; RPL13A (BioGRID) [PMID 37689310]; RPL18 (BioGRID) [PMID 37689310]; RPL21 (BioGRID) [PMID 37689310]; RPL22 (BioGRID) [PMID 37689310]; RPL26 (BioGRID) [PMID 37689310]; RPL27A (BioGRID) [PMID 37689310]; RPL3 (BioGRID) [PMID 37689310]; RPL36 (BioGRID) [PMID 37689310]; RPL38 (BioGRID) [PMID 37689310]; RPL4 (BioGRID) [PMID 37689310]; RPL7A (BioGRID) [PMID 37689310]; RPS11 (BioGRID) [PMID 37689310]; RPS12 (BioGRID) [PMID 37689310].
PAFAH1B1 interacts with RPS13 (BioGRID) [PMID 37689310]; RPS14 (BioGRID) [PMID 37689310]; RPS16 (BioGRID) [PMID 37689310]; RPS18 (BioGRID) [PMID 37689310]; RPS25 (BioGRID) [PMID 37689310]; RPS3 (BioGRID) [PMID 37689310]; RPS6 (BioGRID) [PMID 37689310]; RPS8 (BioGRID) [PMID 37689310]; RPS9 (BioGRID) [PMID 37689310]; RPSA (BioGRID) [PMID 37689310]; SAR1B (BioGRID) [PMID 35271311]; SBDS (BioGRID) [PMID 26344197]; SCLY (BioGRID) [PMID 26344197]; SLC25A21-AS1 (BioGRID) [PMID 36717926]; SNRPD2 (BioGRID) [PMID 22863883]; SNRPF (BioGRID) [PMID 22863883]; SNX27 (BioGRID) [PMID 34315543]; SOSTDC1 (BioGRID) [PMID 32801337]; SQSTM1 (BioGRID) [PMID 30581152]; SRRM2 (BioGRID) [PMID 37689310]; STUB1 (BioGRID) [PMID 29511337]; SUCLG2 (BioGRID) [PMID 37689310]; TANK (IntAct/BioGRID) [PMID 30561431]; TATDN1 (BioGRID) [PMID 22863883]; TGM2 (BioGRID) [PMID 37689310].
PAFAH1B1 interacts with TNIK (IntAct/BioGRID) [PMID 17043677, 31413325]; TOLLIP (BioGRID) [PMID 33545068]; TOP2A (BioGRID) [PMID 37689310]; TRIM25 (BioGRID) [PMID 29117863]; TRIM28 (BioGRID) [PMID 29955894]; TRIM67 (BioGRID) [PMID 36215168]; TSR1 (BioGRID) [PMID 34079125]; TUBA1A (BioGRID/HPRD) [PMID 9384577]; TUBB4B (BioGRID) [PMID 35271311]; TUFM (BioGRID) [PMID 37689310]; UBXN1 (BioGRID) [PMID 22863883]; UQCRFS1 (BioGRID) [PMID 24981860]; WDR5 (BioGRID) [PMID 17041588]; YWHAB (BioGRID) [PMID 35271311]; YWHAE (BioGRID) [PMID 35271311]; YWHAG (BioGRID) [PMID 22863883, 35271311]; YWHAH (BioGRID) [PMID 22863883, 35271311]; YWHAZ (BioGRID) [PMID 35271311]; ZDHHC5 (IntAct) [PMID 31402609]; ZFAND6 (BioGRID) [PMID 35831314].